positive regulation of microtubule depolymerization
Macaca mulatta, Gene Ontology annotations

Any process that activates or increases the frequency, rate or extent of microtubule depolymerization.

Identifier: GO:0031117
Synonyms: microtubule destabilization; positive regulation of microtubule disassembly; up regulation of microtubule depolymerization; up-regulation of microtubule depolymerization; upregulation of microtubule depolymerization
Parent terms: is a positive regulation of microtubule polymerization or depolymerization; is a regulation of microtubule depolymerization; is a positive regulation of protein depolymerization; is a positive regulation of supramolecular fiber organization
Regulates: positively regulates microtubule depolymerization
Aspect: biological process
Evidence codes: IEA electronic annotation

Genes annotated directly: involved in, IEA (4):
AURKB, KATNB1, SPAST, STMN2
